# Bcl11b

Organism: Mus musculus
Source: miEAA, miRTarBase mature

microRNAs (12):
- mmu-miR-129-5p
- mmu-miR-15a-5p
- mmu-miR-15b-5p
- mmu-miR-16-5p
- mmu-miR-1907
- mmu-miR-195a-5p
- mmu-miR-3093-5p
- mmu-miR-3102-3p
- mmu-miR-322-5p
- mmu-miR-374b-5p
- mmu-miR-497a-5p
- mmu-miR-7b-5p
